Organism: Rattus norvegicus
Source: Rat Genome Database disease ontology annotations
Evidence codes: ISO sequence orthology

Genes annotated directly (2):
- Was (WASP actin nucleation promoting factor): ISO from CTD; ISO from OMIM; ISO from ClinVar PMID:10202051
- Gata1 (GATA binding protein 1): ISO PMID:12200364

Disease: Thrombocytopenia 1
Identifier: DOID:9000557
Synonyms: THC1; X-linked thrombocytopenia 1
Parent terms: is a X-linked monogenic disease; is a thrombocytopenia
